nucleus subcoeruleus, r1 part
Mus musculus, Enrichr library Allen Brain Atlas

Set type: genes expressed above or below the brain average in a brain structure
Resource: http://www.brain-map.org/

Up-regulated or higher (301):
Dgat1, Pask, Sharpin, Mthfd1l, Sdad1, Fabp1, Rgs17, Chrac1, Ube3a, Casp9, Lrrc69, C16ORF58, Zfp423, Bcam, Cd83, S100a10, Dgcr2, Wdr64, Ranbp1, Ccl28, Abcc6, Glra2, Vav2, Cabp4, Ephb3,
Dguok, Ghdc, Ubqln2, Klhdc10, Cys1, Ppp2r2a, Tmeff1, Abcb11, En1, Ppil3, Pcdhb16, Ugt1a6a, Lin52, Aard, Batf, Ttf2, Ak3, Stx17, Ddx3x, S100a9, Mrpl24, Noc3l, Slc23a3, Igsf10, Prkdc,
Zeb1, Eya3, Mindy4, Abhd10, Sec24a, Frmpd4, Des, Rbms3, Vhl, E4f1, Paqr5, Slc39a13, Phox2a, Nsdhl, Rimklb, Mllt1, Fabp5, Panx1, Nkain2, Or52l1, Spsb1, Pdcl3, P2rx5, C4ORF19, Castor2,
Uck1, Tonsl, Adgrf3, Dbh, Traf7, Fdft1, Marchf8, Ccdc158, Hcrtr1, Armcx6, Flt3l, Egflam, Prkg2, Dennd2c, Fen1, Fndc8, Cgref1, Cideb, Gpt2, Spsb2, Igsf5, Plod2, Lrrc46, Rrm2b, Pgghg,
Lipt2, Vegfd, Ptov1, Kdm5d, Ttc9c, Cox18, Rfxank, Bche, Gtf2e1, Ankrd60, C3ORF33, Mid1, Bbs5, Mrm1, Tmem209, Fgf14, Ccm2, Taf5, C14ORF119, Ctbp2, Gtf2a1l, Clec12b, Uspl1, Tph2, Itpkc,
Gtf3c6, Adamts2, Irx2, Brca2, Nsmaf, Mob4, Prodh2, Zcrb1, Ndor1, Npas1, Csgalnact2, Isca2, Sc5d, Fignl1, Ffar3, Klhl29, Slc6a2, Disp1, Adamts14, Arsa, Impg1, Zfp276, Nudt21, Klhl38, Asb14,
Pip5kl1, Tmem61, Tshr, Copg2, Tgif1, Setd4, Cand2, Galntl5, Abraxas2, Cdh22, Rassf1, Galnt2, Rnf217, Xrra1, Tnks, Glb1, Mif, Bcl2, Pax7, Pafah1b3, Grem2, Rd3, Ankk1, Amtn, Clrn3,
Tnc, Ovgp1, Pgm3, Prdm11, Mab21l1, Pals2, Fam81b, Slc10a4, Ubfd1, Tbxas1, Tns1, Jag2, Rit2, Il20ra, Mthfsd, Lrrc58, Usp39, Asl, Rnf220, Rcan3, Tff3, Irx1, Rraga, Sgo1, Trim7,
Hpf1, Hmx1, Slc1a4, Fstl5, Foxj3, Aldh1a3, Wsb1, Ppp2r2d, Krt4, B3gat3, Ptk6, Tgfbr2, Aldh5a1, Tmem192, Sat1, Slc10a2, Klf1, Trim66, Rnf111, Nxph4, Mitd1, Nbas, Idh1, Maoa, Rac3,
Rbm3, Wnt2, Sncg, Dand5, Dio3, Cpeb2, Timm22, Arhgef15, Crip3, Gorasp2, Zfp622, D130043K22Rik, Rnf222, Fam20c, Usp20, Sh3gl1, Slc35e3, Rlim, Npat, Mrpl17, Osgin2, Nudt16l1, Hectd3, Lmf1, Oasl2,
Mcph1, Fibin, Sema6a, Irx4, Eef1e1, Exosc4, Asb1, Epha8, Camp, Vamp4, Ptger2, Ssr1, Lrsam1, Nmrk1, Ints4, Aldoc, Uts2r, Tubgcp3, Tsc1, Sat2, Slc18a3, Acly, Anxa10, Taf1, Srsf1,
Lrrtm2, Crybg2, Jak3, Ism1, Snx30, Zfp142, Nsfl1c, Alg8, Reg3a, Mavs, Ncapg, Atic, Prss42, Gpc5, Dynlt5, Leo1, Ebpl, Atp8b1, Angpt4, Top3a, Pygb, Lgr4, Oat, C2ORF72, Gadd45gip1,
Akap7

Down-regulated or lower (300):
Aadac, Acss3, Adam18, Adam20, Adgrf2, Adgrf4, Adgrg6, Aif1l, Alg3, Alg9, Alx1, Angpt2, Ankrd22, Ano7, Antxrl, Aox1, Ap4m1, APOBEC3B, Apof, Apoh, Aqp7, Arhgap10, Asb17, Bnc1, Atad2,
Atp8b3, Bcdin3d, Bnip2, C11ORF84, C12ORF73, C1ORF100, C1ORF54, C5ar1, C6ORF15, Calhm4, Card11, Cbx2, Ccdc121, Ccdc73, Cd320, Cdc25c, Cdca7, Cdkn2aip, Cfd, Chrna10, Cimap1c, Cinp, Clca1, Cldn19, Cldn6,
Cldnd2, Clec4a2, Clic5, Cnga1, Cnksr1, Col22a1, Commd1, Cop1, Cpa1, Cry1, Cryz, Csad, Ctdsp1, Cxcl17, Cybrd1, DEFB116, Dennd10, Dppa2, Dppa4, Dpt, Dydc1, Ebp, Egfl6, Egln3, Emcn,
Ephx3, Epsti1, Ermap, Esm1, Etv4, Fahd1, Fam20a, Fasl, Fbxo6, Fgd2, Fgf4, Fkbp10, Fmo1, Fmo5, Ftcd, Gdf6, Gemin4, Get4, Gin1, Gnrhr, Gpn3, Gpr15, Gprasp3, Gpx6, Grap2,
Grik4, Gsx2, Gtf2e2, H2ac15, Habp2, Haus1, Haus7, Heatr6, Hgfac, Hoxc12, Hs1bp3, Hspb3, Htra4, Hycc1, Icam2, Icos, Ifit1bl2, Ifrd2, Igfbp1, Il12rb2, Il13ra1, Il17re, Il18, Il22ra1, Il36g,
Il5ra, Inhbc, Isx, Itgb3bp, Itk, Izumo1r, Jund, Kcnh6, Kif11, Kif2c, Klhl31, Kmo, Lap3, Large2, Lcn8, Lect2, Limk1, Lipg, Lpar5, Lrp10, Ltf, Lum, Ly6g5c, Mab21l3, MAGEA11,
Maml3, Marchf1, Mc1r, Mdfic, Med6, Med7, Mfap2, Mki67, Mkrn1, Mmp21, Mmp27, Morn2, Mpzl2, Mrgprx2, Pip, Mthfs, Mtr, Mybpc2, Nat8, Ncaph, Nemp1, Neu2, Neurl3, Nfu1, Ninj2,
Nrn1l, Nrtn, Nupr1, Nxnl1, Nxph2, Olfml3, Or10a2, Or4e2, Or51d1, Or51f2, Or9a2, Pabpc4l, Parp9, Pcdha2, Pdc, Pdzk1, Ggt1, Phkg1, Pkn2, Pla2g10, Pla2g15, Plec, Plekhf1, Plpp2, Plxnc1,
Polr3f, Pop1, Popdc2, Pou1f1, Pou4f3, Ppef2, Ppp1r3a, Prelid2, Proc, Prrc1, Prss23, Psmb8, Pxk, Rab3d, Rbbp8, Rbm47, Rbmx2, Rcc1, Rcc1l, Rcn3, Reg3g, Retn, Rnaseh2b, Rnf2, Rnpc3,
Rp1l1, Rptn, Sardh, Scube3, Sdc4, Serpina10, Serpinb2, Serpinb9, Sertad3, Sgce, Sh2d4b, Slc15a2, Slc17a4, Slc22a16, Slc33a2, Slc38a11, Slc44a3, Slc4a1ap, Smyd1, Sned1, Spata1, Spata4, Spatc1, Sqor, Strc,
Sult1b1, Syngr4, Tas2r142-ps5, Tas2r146-ps1, TAS2R40, Tcap, Tekt5, Tex11, Tgm6, Tinagl1, Tktl2, Tmem144, Tmem164, Tmem181a, Tmem213, Tmem221, Tmem229a, Tmem79, Tmt1b, Tnfaip8l1, Tnfrsf11b, Tnfsf18, Trdn, Trib1, Trp53rkb,
Trpm1, Ttll3, Txndc2, Ube2t, UGT1A3, UGT2B28, UGT2B7, Uhrf1, Unc5c, Usp43, Vamp7, Wbp2nl, Ypel1, Zbtb8b, Zcchc24, Zdhhc12, Zfp638, Zfp770, ZNF14, ZNF408, ZNF446, ZNF616, ZNF705A, Zscan20, Zswim3
